Organism: Drosophila melanogaster
Source: FlyBase phenotype annotations (phenotypic class, or the anatomical structure affected)

Genes whose perturbation gives this phenotype (23):
- pyd (polychaetoid): pyd<KG02008> PMID:16782014; pyd<C5> (somatic clone) PMID:16782014; pyd<C5> PMID:16782014; 3 more
- robo2 (roundabout 2): robo2<8> PMID:12397103
- elB (elbow B): elB<d47> PMID:12117809
- pnt (pointed): pnt<Δ88> PMID:12015974; pnt<737> PMID:15848387
- sli (slit): sli<unspecified> PMID:12397103
- btl (breathless): btl<95> PMID:15848387; btl<H82Δ3> PMID:14630942
- bs (blistered): bs<ex84> PMID:25888431
- mmy (mummy): mmy<IK63> PMID:16368930
- Rab35 (Rab35): Rab35<CRISPR> PMID:35019140
- Sec5 (Secretory 5): Sec5<E10> PMID:17919535; Sec5<E10> PMID:18083504; Sec5<E13> PMID:17919535
- noc (no ocelli): noc<d64> PMID:12117809
- tgo (tango): tgo<3> PMID:15818484
- ems (empty spiracles): ems<2> PMID:11992723
- Mkp3 (Mitogen-activated protein kinase phosphatase 3): Mkp3<5J4> PMID:16831830
- Mrtf (Myocardin-related transcription factor): Mrtf<ko> PMID:15314239
- kni (knirps): kni<tRa> PMID:12015974
- crp (cropped): crp<k10415> PMID:25888431
- fang: fang<586> PMID:15848387
- Lam (Lamin): Lam<04643> PMID:11533666
- Rab39 (Rab39): Rab39<CRISPR> PMID:35019140
- cv-c (crossveinless c): cv-c<7> PMID:16831830
- dnd (dead end): dnd<1> PMID:18083504; dnd<d10234> PMID:17919535
- put (punt): put<10460> PMID:12015974

Phenotype: dorsal tracheal branch primordium
Dorsally directed branch from the dorsal region of the tracheal primordium that develops into the embryonic/larval dorsal branch. It initially appears (during stage 12) as a continuation of the transverse connective primordium.
Identifier: FBbt:00005581
Synonyms: embryonic dorsal branch
Parent terms: is a tracheal branch primordium; is a primary segmental tracheal branch primordium; part of tracheal pit
